# GO0009888 tissue development

Organism: Homo sapiens
Source: miEAA, miRWalk GO mature

microRNAs (62):
- hsa-let-7a-5p
- hsa-let-7b-5p
- hsa-let-7c-5p
- hsa-miR-1-3p
- hsa-miR-100-5p
- hsa-miR-101-3p
- hsa-miR-106b-3p
- hsa-miR-122-5p
- hsa-miR-1229-3p
- hsa-miR-124-3p
- hsa-miR-128-3p
- hsa-miR-130b-3p
- hsa-miR-132-3p
- hsa-miR-134-5p
- hsa-miR-148b-3p
- hsa-miR-149-5p
- hsa-miR-153-3p
- hsa-miR-155-5p
- hsa-miR-15a-5p
- hsa-miR-15b-5p
- hsa-miR-16-5p
- hsa-miR-182-5p
- hsa-miR-183-5p
- hsa-miR-186-5p
- hsa-miR-188-5p
- hsa-miR-18a-3p
- hsa-miR-192-5p
- hsa-miR-196a-5p
- hsa-miR-197-3p
- hsa-miR-20a-5p
- hsa-miR-21-5p
- hsa-miR-212-3p
- hsa-miR-215-5p
- hsa-miR-218-5p
- hsa-miR-221-3p
- hsa-miR-222-3p
- hsa-miR-223-3p
- hsa-miR-23a-3p
- hsa-miR-24-3p
- hsa-miR-26a-5p
- hsa-miR-26b-5p
- hsa-miR-27a-3p
- hsa-miR-32-5p
- hsa-miR-335-5p
- hsa-miR-423-3p
- hsa-miR-425-5p
- hsa-miR-484
- hsa-miR-499a-5p
- hsa-miR-574-5p
- hsa-miR-590-3p
- hsa-miR-615-3p
- hsa-miR-744-5p
- hsa-miR-760
- hsa-miR-769-5p
- hsa-miR-877-3p
- hsa-miR-9-5p
- hsa-miR-92a-3p
- hsa-miR-92b-3p
- hsa-miR-93-5p
- hsa-miR-96-5p
- hsa-miR-98-5p
- hsa-miR-99a-5p
